Organism: Rattus norvegicus
Source: Gene Ontology annotations
Aspect: biological process
Evidence codes: IEA electronic annotation; ISO sequence orthology

Genes annotated directly (4):
- Calcr (calcitonin receptor): involved in, ISO
- Ramp1 (receptor activity modifying protein 1): involved in, ISO
- Calca (calcitonin-related polypeptide alpha): involved in, ISO
- Iapp (islet amyloid polypeptide): involved in, IEA; ISO

GO term: amylin receptor 1 signaling pathway
The series of molecular signals initiated by an extracellular amylin, or another ligand, combining with an amylin receptor 1 (AMY1), a G protein-coupled receptor complex, on the surface of the target cell. Other ligands that have been shown to initiate the AMY1 signaling pathway include the calcitonin related peptide (CGRP) and adrenomedullin (AM/ADM).
Identifier: GO:0150059
Synonyms: AMY1 signaling pathway
Parent terms: is a amylin receptor signaling pathway
